# Norovirus Hu/Norwalk/10062/2009/VNM NTPase (gene: POL)

Organism: Homo sapiens
Source: Enrichr library Virus-Host PPI P-HIPSTer 2020
Set type: human proteins that interact, or are predicted to interact, with a virus or viral protein
Resource: http://phipster.org/

Genes (36):
AFG2A, AFG2B, ATAD1, ATAD3A, BCS1L, BRCA1, CBX5, FIGNL1, FN1, GRB2, KATNA1, KATNAL1, KATNAL2, NSF, PKM, PSMC1, PSMC4, PSMC5, PSMC6, RAD23B, RFC5, SFN, SPG7, SRC, STAT1,
STAT3, TAP2, TK1, VCP, YME1L1, YWHAB, YWHAE, YWHAG, YWHAH, YWHAQ, YWHAZ
